microRNA set: GO0007266 rho protein signal transduction
Species: Mus musculus
Database: miEAA, miRWalk GO mature

microRNAs (28):
- mmu-let-7b-5p
- mmu-miR-133a-3p
- mmu-miR-7b-5p
- mmu-miR-1a-3p
- mmu-miR-29a-3p
- mmu-miR-132-3p
- mmu-miR-362-5p
- mmu-miR-511-3p
- mmu-miR-29b-3p
- mmu-miR-15a-5p
- mmu-miR-9-5p
- mmu-miR-206-3p
- mmu-miR-24-3p
- mmu-miR-223-3p
- mmu-miR-30e-5p
- mmu-miR-26a-5p
- mmu-miR-324-3p
- mmu-miR-124-3p
- mmu-miR-148a-3p
- mmu-miR-149-5p
- mmu-miR-212-3p
- mmu-miR-133a-5p
- mmu-miR-340-5p
- mmu-miR-181a-5p
- mmu-miR-155-5p
- mmu-miR-301b-3p
- mmu-miR-136-5p
- mmu-mir-132
